# nuclear polyadenylation-dependent rRNA catabolic process

Organism: Bos taurus
Source: Gene Ontology annotations
Aspect: biological process
Evidence codes: IBA biological aspect of ancestor; IEA electronic annotation

The chemical reactions and pathways occurring in the nucleus and resulting in the breakdown of a ribosomal RNA (rRNA) molecule, including RNA fragments released as part of processing the primary transcript into multiple mature rRNA species, initiated by the enzymatic addition of a sequence of adenylyl residues (polyadenylation) at the 3' end the target rRNA.

Genes annotated directly (2):
- EXOSC10 (exosome component 10): involved in, IEA
- EXOSC9 (exosome component 9): involved in, IBA; IEA

Genes annotated directly: involved in, IBA (4):
- EXOSC2 (exosome component 2)
- EXOSC3 (exosome component 3)
- EXOSC8 (exosome component 8)
- ZCCHC7 (zinc finger CCHC-type containing 7)

Identifier: GO:0071035
Parent terms: is a nuclear RNA surveillance
